# Joubert syndrome 37

Organism: Homo sapiens
Source: GenCC gene-disease validity submissions

Genes (1):
- TOGARAM1 (TOG array regulator of axonemal microtubules 1): strong (autosomal recessive, Labcorp Genetics (formerly Invitae)) PMID:32453716; strong (autosomal recessive, PanelApp Australia) PMID:32453716 PMID:32747439

Identifier: MONDO:0030933
